angiotensin receptor binding
Sus scrofa, Gene Ontology annotations

Binding to an angiotensin receptor.

Identifier: GO:0031701
Parent terms: is a G protein-coupled receptor binding
Child terms with annotated genes: type 1 angiotensin receptor binding (2); type 2 angiotensin receptor binding (1)
Aspect: molecular function
Evidence codes: IBA biological aspect of ancestor; IEA electronic annotation

Genes annotated directly (2):
- ARRB1 (arrestin beta 1): enables, IEA
- ARRB2 (arrestin beta 2): enables, IBA; IEA

Further genes annotated to more specific terms (2):
- AGT (angiotensinogen)
- BDKRB2 (bradykinin receptor B2)
